# ATP6V0A1

Organism: Homo sapiens
Source: Enrichr library BioPlex 2017
Set type: proteins that physically interact with the named protein or belong to its complex
Resource: http://bioplex.hms.harvard.edu/

Genes (30):
- ADGRG5 (adhesion G protein-coupled receptor G5)
- MUC1 (mucin 1, cell surface associated)
- VMA12 (vacuolar ATPase assembly factor VMA12)
- SLC34A2 (solute carrier family 34 member 2)
- KIAA2013 (KIAA2013)
- ATP6AP2 (ATPase H+ transporting accessory protein 2)
- SLC35D3 (solute carrier family 35 member D3)
- PTGIR (prostaglandin I2 receptor)
- ATP6V0A2 (ATPase H+ transporting V0 subunit a2)
- ATP6V1B1 (ATPase H+ transporting V1 subunit B1)
- MCAM (melanoma cell adhesion molecule)
- RNF19B (ring finger protein 19B)
- HTR3A (5-hydroxytryptamine receptor 3A)
- BCAM (basal cell adhesion molecule (Lutheran blood group))
- MTUS2 (microtubule associated scaffold protein 2)
- ATP6V0E1 (ATPase H+ transporting V0 subunit e1)
- TMEM185A (transmembrane protein 185A)
- RGS20 (regulator of G protein signaling 20)
- ATP6V0D1 (ATPase H+ transporting V0 subunit d1)
- FAM131B (family with sequence similarity 131 member B)
- LGALS8 (galectin 8)
- HOXB5 (homeobox B5)
- FZD10 (frizzled class receptor 10)
- MEAK7 (MTOR associated protein MEAK7)
- SMPD3 (sphingomyelin phosphodiesterase 3)
- TMEM63A (transmembrane protein 63A)
- SERINC2 (serine incorporator 2)
- CD4 (CD4 molecule)
- ATP6V0D2 (ATPase H+ transporting V0 subunit d2)
- MGST3 (microsomal glutathione S-transferase 3)
